Organism: Mus musculus (genes given as human orthologs)
Source: Harmonizome dataset MPO Gene-Phenotype Associations
Set type: phenotype
Association: gene-phenotype associations from phenotyping studies of knockout mice
Measurement: association by various assays depending on phenotype

Genes (63):
- COX7A1 (cytochrome c oxidase subunit 7A1)
- PDLIM3 (PDZ and LIM domain 3)
- GJA1 (gap junction protein alpha 1)
- ADCY6 (adenylate cyclase 6)
- MAP3K1 (mitogen-activated protein kinase kinase kinase 1)
- DNM1L (dynamin 1L)
- PNPLA2 (patatin like domain 2, triacylglycerol lipase)
- CNOT3 (CCR4-NOT transcription complex subunit 3)
- HBEGF (heparin binding EGF like growth factor)
- CASQ2 (calsequestrin 2)
- IL18 (interleukin 18)
- ADM (adrenomedullin)
- DES (desmin)
- GRK2 (G protein-coupled receptor kinase 2)
- VCL (vinculin)
- IRX4 (iroquois homeobox 4)
- CERT1 (ceramide transporter 1)
- FKBP1A (FKBP prolyl isomerase 1A)
- THBS4 (thrombospondin 4)
- TXNIP (thioredoxin interacting protein)
- HPRT1 (hypoxanthine phosphoribosyltransferase 1)
- IDUA (alpha-L-iduronidase)
- NKX2-5 (NK2 homeobox 5)
- LAMA4 (laminin subunit alpha 4)
- NDUFS6 (NADH:ubiquinone oxidoreductase subunit S6)
- SOD2 (superoxide dismutase 2)
- CREM (cAMP responsive element modulator)
- KLK3 (kallikrein related peptidase 3)
- CAV3 (caveolin 3)
- ATP2A2 (ATPase sarcoplasmic/endoplasmic reticulum Ca2+ transporting 2)
- TTN (titin)
- PAX3 (paired box 3)
- PPARGC1A (PPARG coactivator 1 alpha)
- MEF2C (myocyte enhancer factor 2C)
- HSPB8 (heat shock protein family B (small) member 8)
- MYBPC3 (myosin binding protein C3)
- MYL2 (myosin light chain 2)
- TIMP3 (TIMP metallopeptidase inhibitor 3)
- CAV1 (caveolin 1)
- ADIPOQ (adiponectin, C1Q and collagen domain containing)
- PTPN11 (protein tyrosine phosphatase non-receptor type 11)
- THRA (thyroid hormone receptor alpha)
- VAV3 (vav guanine nucleotide exchange factor 3)
- NRG1 (neuregulin 1)
- MB (myoglobin)
- APLN (apelin)
- HEY2 (hes related family bHLH transcription factor with YRPW motif 2)
- KLF15 (KLF transcription factor 15)
- GIPC1 (GIPC PDZ domain containing family member 1)
- NOL3 (nucleolar protein 3)
- RXRA (retinoid X receptor alpha)
- TNNT2 (troponin T2, cardiac type)
- RYR2 (ryanodine receptor 2)
- MYH6 (myosin heavy chain 6)
- CDC42 (cell division cycle 42)
- CSRP3 (cysteine and glycine rich protein 3)
- LMNA (lamin A/C)
- PLAT (plasminogen activator, tissue type)
- TBX20 (T-box transcription factor 20)
- FHOD3 (formin homology 2 domain containing 3)
- COL1A1 (collagen type I alpha 1 chain)
- ACE2 (angiotensin converting enzyme 2)
- SLC4A1 (solute carrier family 4 member 1 (Diego blood group))

Gene set: decreased ventricle muscle contractility
reduced ability of the heart ventricle muscle to shorten or to develop increased tension, often measured by ventricular ejection fraction volume (Mammalian Phenotype Ontology, MP_0005598)
Link: http://www.informatics.jax.org/searches/Phat.cgi?id=MP:0005598
